# Littoral cell angioma of the spleen

Organism: Homo sapiens
Source: Enrichr library Rare Diseases AutoRIF ARCHS4 Predictions
Set type: genes associated with a disease
Resource: https://amp.pharm.mssm.edu/geneshot/

Genes (200):
SQOR EPOP KCNK13 CD40 DHX58 NPC2 SLC7A7 GAA EMILIN2 DRAM1 PTPN1 ABHD12 NFKB1 CCL3L3 CEBPB UNC93B1 MAN2B1 GPX1 ADA2 CYBB RAB20 MSC PSAP IFI30 STX11
ADAP2 GM2A FTL HEXB TYMP DOT1L TRPM2 RAB5C SPI1 NFKBIE LILRB5 BCL3 GRN ARHGEF2 ARHGAP31 FUCA1 TRAF1 CD163L1 CD86 MAP2K3 C3AR1 DPP7 MAPKAPK2 C5AR1 PLA2G7
TNIP1 AIF1 CD14 MMP9 MS4A7 PIM3 SLC49A3 CHST11 AMPD3 LHFPL2 METRNL LILRB4 TFEC GNA15 SIRPA TYROBP SLC43A2 OSCAR PSTPIP2 TNFSF13 TBXAS1 LAIR1 NR1H3 TMEM51 ADORA2A
PLAUR OGFR CD274 CD84 IER3 FCER1G ADGRE2 CCL2 SRC CTSZ PIK3R5 STAB1 NIPAL4 KMO SPHK1 NPL MAFB RELB SLAMF8 GRAMD1A CCRL2 FCGRT SLC2A6 RHOG CTSB
TNFRSF1B LACTB PIK3AP1 ACP5 CXCL3 IL10 TLR2 C1QA FERMT3 IL27 CCR1 CREG1 MS4A4A CD4 PLEKHO2 FPR3 MYO9B LAMP1 TALDO1 CD163 GPR84 CLEC5A EHD1 ENG LILRB1
PILRA CLCN7 STAT5A SBNO2 CTSD PKD2L1 IRF5 HCK CAPG ABCD1 IFNGR2 IL1RN TNFAIP2 FTH1 CYBA ICAM1 LILRB2 MMP19 NRROS AP1B1 NINJ1 LAPTM5 SLC43A3 TPRA1 PLD3
IL1B SOCS3 SLAMF7 RNF19B IL10RA TRIP10 HMOX1 FLVCR2 PLXND1 PLEKHM2 RNF130 CD68 PFKFB3 VSIG4 LGALS9 KCNN4 CMKLR1 INSIG1 ACOD1 SIGLEC1 NFKB2 VAV1 P2RY6 SLC15A3 RNASE1
CSF1R HLA-DRB1 TREM2 NCKAP1L TPP1 CCR5 GLA CH507-9B2.1 C1QC TICAM1 PPIF LGMN FOLR2 RAB7B SEMA6B ZC3H12A MGAT1 ACP2 CTSL SIGLEC9 VAC14 PLEKHO1 TOM1 SERPINB2 IRAK2
